Organism: Homo sapiens
Source: Rat Genome Database disease ontology annotations
Evidence codes: IAGP association of genotype and phenotype

Genes annotated directly (1):
- TNPO2 (transportin 2): IAGP from ClinVar; IAGP from OMIM; IAGP from ClinVar PMID:25741868

Disease: intellectual developmental disorder with hypotonia, impaired speech, and dysmorphic facies
An autosomal dominant intellectual developmental disorder that is characterized by global developmental delay with impaired intellectual development and poor or absent speech, hypotonia, ophthalmologic abnormalities, and nonspecific dysmorphic features, and that has material basis in heterozygous mutation in the TNPO2 gene on chromosome 19p13.
Identifier: DOID:0081262
Synonyms: IDDHISD; TNPO2-related condition
Parent terms: is a autosomal dominant intellectual developmental disorder; is a Facies; is a Language Development Disorders; is a Muscle Hypotonia
